Disease: dilated cardiomyopathy 1LL
Species: Rattus norvegicus
Database: Rat Genome Database disease ontology annotations
Description: A dilated cardiomyopathy that has material basis in heterozygous mutation in the PRDM16 gene on chromosome 1p36.
Identifier: DOID:0081157
Synonyms: CMD1LL; PRDM16-RELATED CONDITION; PRDM16-RELATED CONGENITAL HEART DISEASE
Parent terms: is a autosomal dominant disease; is a Dilated Cardiomyopathy with Left Ventricular Noncompaction
Evidence codes: ISO sequence orthology

Genes annotated directly (1):
- Prdm16 (PR/SET domain 16): ISO from OMIM; ISO from ClinVar PMID:16199547
